# platelet-derived growth factor receptor signaling pathway (GO:0048008)

Organism: Homo sapiens
Source: miEAA, GO Annotations mature

microRNAs (2):
hsa-miR-221-3p, hsa-miR-638
